Organism: Mus musculus
Source: Gene Ontology annotations
Aspect: biological process
Evidence codes: IBA biological aspect of ancestor; ISO sequence orthology

Genes annotated directly (4):
- Ddc (dopa decarboxylase): involved in, ISO
- Th (tyrosine hydroxylase): involved in, ISO
- Slc18a1 (solute carrier family 18 (vesicular monoamine), member 1): involved in, IBA
- Slc18a2 (solute carrier family 18 (vesicular monoamine), member 2): involved in, IBA; ISO

GO term: aminergic neurotransmitter loading into synaptic vesicle
The active transport of aminergic neurotransmitters into a synaptic vesicle. This import is fuelled by an electrochemical gradient across the vesicle membrane, established by the action proton pumps.
Identifier: GO:0015842
Parent terms: is a amine transport; is a neurotransmitter loading into synaptic vesicle
